# ZNF404 (zinc finger protein 404)

Organism: Homo sapiens
Source: ChEA3 tissue library, pancreas
Content: genes co-expressed with the factor in samples of this tissue

Co-expressed genes (300):
ZBED11, ZSWIM7, PIN4, NDUFB5, DYNLT2B, DDTL, MTRES1, FMC1, MRPS33, MPLKIP, NDUFB6, DMAC1, UQCC2, COA5, CMC1, ZNG1B, NDUFA2, KGD4, DNAJC19, TMEM42, SERF1A, DPY30, BOLA3, SPDYA, RP11-49K24.6,
METTL5, MTCP1, ANAPC11, RP11-558O12.1, IMMP2L, LIPT1, SMIM26, PTRHD1, MRPS18C, MTX2, ATP5F1AP2, CIMIP2A, TMEM60, SS18L2, NBDY, ZNF830, ACYP2, SMIM11, NFU1, HSCB, LSM8, RBX1, ARMCX7P, CTC-260F20.3, TOMM7,
PIGP, TRAPPC2B, COMMD1, NUDCD2, SWSAP1, LRRC74BNL, RPA3, HMGN3, FDX2, DGCR6, ATP5PF, FAM218A, ATG10, NDUFAF2, LSM7, POLR2F, RNF7, WDR83OS, LSM6, CRYZL1, ATOX1, CDC26, RWDD1, ZNF576, GTF2H5,
RP11-193E15.4, UQCR10, YBEY, NDUFS4, RP11-195F19.5, PLGRKT, DEMA1, MORN2, MRPL1, RP1-37E16.12, RPL26L1, POLR2J, PHOSPHO2, PIGF, LSM3, CCDC152, DYNC2LI1, MRPL22, PPIL3, VPS29, DCTN6, ZNHIT3, MRPL34, MRPS21, HDDC2,
TRAPPC6A, HIGD2A, RP11-864N7.2, RPL32P34, CTD-2550O8.5, CISD1, MRPL14, ZNF90, LAMTOR4, UQCR11, SMIM20, ANAPC10, CHCHD7, RSPH9, SPCS1, RPL17-C18orf32, SMIM19, CHCHD5, TMEM14A, LRRC75A, RP11-346C16.1, SEM1, SMDT1, NDUFA8, CNTD1,
RPS14, SWI5, PSENEN, TCEAL1, FAM133DP, RPL10AP3, RP11-434D12.1, SRI, IAH1, SPACA9, CNBD2, C2orf76, MED7, ATP6V1C2, HPF1, LYRM9, TM2D1, NDUFA7, FAM162A, FSCN3, MIEN1, NIPSNAP3A, COX6B1, COX16, ACOT13,
COX7A2, SMIM11B, MRPL32, CTC-451P13.1, STMP1, NDUFS6, RP11-10D7.5, MRPL53, OCIAD2, NDUFB2, FAM229B, KRT10-AS1, METTL23, NDUFB11, LENG1, RP11-208P4.1, ENY2, DYNLT1, TIMM9, IFT43, RPL3P4, AC018892.9, COX5B, IDNK, RPL12P37,
TIMM13, MRPL40, LSM5, LAMTOR5, RP11-221H10.2, POP5, ZNF706, TOMM6, SPATA24, ISCA2, CYB5A, HINT1, NDUFA12, ACYP1, MCTS1, LSM1, UQCRQ, MCEE, DGUOK, CZIB, COA3, RPP21, ORMDL1, NDUFB4, CHCHD1,
RPL12P12, TPRKB, COX7C, MICOS10, CTD-2302E22.1, CCDC74BP1, C19orf73, PEX39, NTAQ1, STX8, SRA1, TBCA, SNU13, DDT, MTLN, GET1, RP11-385J1.3, MDP1, TSTD3P, TMEM267, PHKG1, MRPL57, PTS, HIKESHI, MRPS17,
TMEM18, NEDD8, CIMIP6, LSMEM2, TXNDC17, COX7A2L, GEMIN8, RP3-340H11.2, RPL31P59, CFAP68, UQCC5, POLR2K, C1D, AAMDC, SYCE3, RAD51C, MRPL27, ANKRD39, VMA22, NDUFAF4, ATP6V1F, TMEM220, TTC32, LIAS, GTF2A2,
SFT2D1, RBMX2, LYRM4, MRPL48, CHAC2, PIGBOS1, SPINK2, SRP19, GTF3C6, TIMM8B, AP2S1, GUSBP3, MCMDC2, COX6C, TIMMDC1, SNRPD1, TAF12, MGMT, MICOS13, CAMLG, MTHFS, SDHAF3, MED10, MRPS14, LYSET,
TMEM126A, CUTA, NMRK1, GON7, TRAPPC2L, NDUFAB1, DPCD, CTD-2290C23.1, AC027612.6, ETFRF1, NDUFB3, DYRK4, ITGAE, MRPL54, SETD9, NDUFAF3, ZNF226, ALKBH7, AK6, SUMO2, MGST3, C17orf75, IFT20, NACA4P, RPL12
